amino acid:sodium symporter activity
Homo sapiens, Harmonizome dataset GO Molecular Function Annotations 2025

Link: http://amigo.geneontology.org/amigo/term/GO:0005283
Set type: molecular function
Association: gene-molecular function associations from curated gene annotations
Measurement: association by literature curation

Genes (21):
SLC38A1 SLC1A6 SLC6A8 SLC38A2 SLC6A7 SLC1A3 SLC6A13 SLC6A1 SLC1A2 SLC6A9 SLC6A6 SLC1A1 SLC6A15 SLC1A7 SLC6A18 SLC6A14 SLC6A20 SLC38A4 SLC6A12 SLC6A11 SLC38A3
